DHPS
Homo sapiens, miEAA, NPInter mature

microRNAs (13):
- hsa-miR-143-3p
- hsa-miR-186-3p
- hsa-miR-27b-3p
- hsa-miR-296-3p
- hsa-miR-328-3p
- hsa-miR-34a-3p
- hsa-miR-34c-5p
- hsa-miR-376c-3p
- hsa-miR-449a
- hsa-miR-449b-3p
- hsa-miR-4770
- hsa-miR-532-3p
- hsa-miR-6088
